# heat shock protein binding

Organism: Candida tropicalis MYA-3404
Source: Gene Ontology annotations
Aspect: molecular function
Evidence codes: IEA electronic annotation

Binding to a heat shock protein, a protein synthesized or activated in response to heat shock.

Genes annotated directly: enables, IEA (25):
CTRG_04136 CTRG_03841 MDJ1 CTRG_03497 CTRG_00777 DJP1 JEM1 CTRG_03078 HLJ1 CTRG_00372 ZUO1 CTRG_05257 CTRG_02842 PAM18 CTRG_03825 MDJ2 CTRG_01083 CTRG_00550 CTRG_05172 YDJ1 CTRG_01167 SIS1 CTRG_05728 CTRG_00934 FGR32

Identifier: GO:0031072
Parent terms: is a protein binding
